Relations of Homo sapiens TET3 in curated interaction databases, through Pathway Commons

TET3 interacts with AARSD1 (IntAct) [PMID 25036637]; APP (BioGRID) [PMID 21832049]; BAG2 (IntAct) [PMID 25036637]; BAG3 (IntAct/BioGRID) [PMID 26496610]; BAG4 (IntAct) [PMID 25036637]; CACYBP (IntAct) [PMID 25036637]; CUL1 (IntAct) [PMID 23353889]; DCAF1 (BioGRID) [PMID 25557551]; DDB1 (BioGRID) [PMID 25557551]; EGLN1 (BioGRID) [PMID 32963106]; EGLN3 (BioGRID) [PMID 32963106]; ELP1 (IntAct) [PMID 23353889]; EXOSC4 (IntAct/BioGRID) [PMID 30021884]; H4C1 (BioGRID) [PMID 30804502]; H4C11 (BioGRID) [PMID 30804502]; H4C12 (BioGRID) [PMID 30804502]; H4C13 (BioGRID) [PMID 30804502]; H4C14 (BioGRID) [PMID 30804502]; H4C15 (BioGRID) [PMID 30804502]; H4C16 (BioGRID) [PMID 30804502]; H4C2 (BioGRID) [PMID 30804502]; H4C3 (BioGRID) [PMID 30804502]; H4C4 (BioGRID) [PMID 30804502]; H4C5 (BioGRID) [PMID 30804502]; H4C6 (BioGRID) [PMID 30804502].
TET3 interacts with H4C8 (BioGRID) [PMID 30804502]; H4C9 (BioGRID) [PMID 30804502]; HCFC1 (IntAct) [PMID 23353889]; HNRNPL (BioGRID) [PMID 28611215]; HSF2 (IntAct) [PMID 25036637]; KIF20A (BioGRID) [PMID 31586073]; LTN1 (IntAct/BioGRID) [PMID 26496610]; MCM3 (IntAct) [PMID 23353889]; MLF1 (IntAct) [PMID 25036637]; MLF2 (IntAct) [PMID 25036637]; NONO (BioGRID) [PMID 35271311]; NUDCD3 (IntAct) [PMID 25036637]; NUP62CL (BioGRID) [PMID 33961781]; OGT (IntAct) [PMID 23222540, 23353889]; POLR2B (IntAct) [PMID 23353889]; POLR2C (IntAct) [PMID 23353889]; PSMD2 (IntAct) [PMID 25036637]; PSPC1 (BioGRID) [PMID 35271311]; PTGES3L-AARSD1 (IntAct) [PMID 25036637]; RPL13A (IntAct/BioGRID) [PMID 30021884]; RPL14 (IntAct/BioGRID) [PMID 30021884]; SGTA (IntAct) [PMID 25036637]; SIN3A (IntAct) [PMID 23353889]; STIP1 (IntAct) [PMID 25036637]; STUB1 (IntAct) [PMID 25036637].
TET3 interacts with VHL (BioGRID) [PMID 32963106]; VIRMA (BioGRID) [PMID 29507755].